Elevated expression in Urothelial cells (cell type)
Homo sapiens, Human Protein Atlas

Genes (473):
- NCEH1: (cell type enhanced, 570.9 nCPM)
- SLC20A2: (cell type enhanced, 882.6 nCPM)
- MSX2: (cell type enhanced, 153.8 nCPM)
- ITGAV: (cell type enhanced, 624.4 nCPM)
- ADGRF4: (cell type enhanced, 48.7 nCPM)
- SEPTIN10: (cell type enhanced, 288.7 nCPM)
- OAF: (cell type enhanced, 138.8 nCPM)
- TIPARP: (cell type enhanced, 532.1 nCPM)
- PMAIP1: (cell type enhanced, 377.0 nCPM)
- SLC22A13: (cell type enhanced, 4.3 nCPM)
- AKR1C3: (cell type enhanced, 388.5 nCPM)
- CAPG (capping actin protein, gelsolin like): (cell type enhanced, 332.7 nCPM)
- BTG2: (cell type enhanced, 1394.3 nCPM)
- LPCAT4: (cell type enhanced, 113.7 nCPM)
- MAP3K8: (cell type enhanced, 542.9 nCPM)
- EHD4: (cell type enhanced, 435.9 nCPM)
- TMEM154: (cell type enhanced, 264.9 nCPM)
- REN: (cell type enhanced, 17.5 nCPM)
- ABHD17C: (cell type enhanced, 153.4 nCPM)
- GBP3: (cell type enhanced, 73.4 nCPM)
- CDH1: (cell type enhanced, 1358.8 nCPM)
- ITGA6: (cell type enhanced, 789.5 nCPM)
- C1orf74: (cell type enhanced, 4.3 nCPM)
- DHRS2: (cell type enriched, 3414.2 nCPM)
- KRT80: (cell type enhanced, 67.0 nCPM)
- ARHGAP42: (cell type enhanced, 852.8 nCPM)
- SLC20A1 (solute carrier family 20 member 1): (cell type enhanced, 797.5 nCPM)
- HS3ST1: (cell type enhanced, 544.0 nCPM)
- HCAR1: (cell type enhanced, 5.2 nCPM)
- ITPKC: (cell type enhanced, 916.5 nCPM)
- LSR: (cell type enhanced, 228.4 nCPM)
- LMTK2: (cell type enhanced, 552.7 nCPM)
- ABHD17B: (cell type enhanced, 198.3 nCPM)
- BTBD16: (cell type enhanced, 255.7 nCPM)
- ELF3: (cell type enhanced, 1275.8 nCPM)
- FAT1: (cell type enhanced, 462.6 nCPM)
- HOOK3: (cell type enhanced, 553.6 nCPM)
- SEPTIN9: (cell type enhanced, 517.5 nCPM)
- CRYBG2: (cell type enhanced, 109.2 nCPM)
- OASL: (cell type enhanced, 78.6 nCPM)
- STK24: (cell type enhanced, 643.9 nCPM)
- OVOL1 (ovo like transcriptional repressor 1): (cell type enhanced, 243.2 nCPM)
- PLEC: (cell type enhanced, 231.7 nCPM)
- IFNLR1: (cell type enhanced, 102.5 nCPM)
- LIPG: (cell type enhanced, 84.7 nCPM)
- ACOXL: (cell type enhanced, 316.4 nCPM)
- PCP4L1: (cell type enhanced, 61.8 nCPM)
- MAFK: (cell type enhanced, 78.7 nCPM)
- DCUN1D3: (cell type enhanced, 1.4 nCPM)
- CDC50B: (cell type enhanced, 112.2 nCPM)
- KRT20: (cell type enhanced, 37.7 nCPM)
- UPK1A (uroplakin 1A): (cell type enhanced, 588.0 nCPM)
- ST3GAL5: (cell type enhanced, 260.5 nCPM)
- RALGPS2: (cell type enhanced, 632.4 nCPM)
- LIPH: (cell type enhanced, 1156.9 nCPM)
- PPARD: (cell type enhanced, 281.6 nCPM)
- FA2H: (cell type enhanced, 808.3 nCPM)
- CYP27C1: (cell type enhanced, 16.3 nCPM)
- BHMT: (cell type enhanced, 178.9 nCPM)
- MYOF: (cell type enhanced, 1157.3 nCPM)
- ARHGAP40: (cell type enhanced, 16.7 nCPM)
- WASH6P: (cell type enhanced, 37.6 nCPM)
- PPARG: (cell type enhanced, 4300.8 nCPM)
- PLAUR: (cell type enhanced, 779.3 nCPM)
- MACC1: (cell type enhanced, 709.3 nCPM)
- F11R: (cell type enhanced, 235.0 nCPM)
- ABHD11: (cell type enhanced, 132.9 nCPM)
- CYP4F12: (cell type enhanced, 39.6 nCPM)
- CYP3A5 (cytochrome P450 family 3 subfamily A member 5): (cell type enhanced, 674.9 nCPM)
- NIPAL1: (cell type enhanced, 198.0 nCPM)
- MT-ND4L: (cell type enhanced, 1473.7 nCPM)
- SIGLEC15: (cell type enhanced, 5.0 nCPM)
- RASSF6: (cell type enhanced, 235.6 nCPM)
- GMNN: (cell type enhanced, 185.5 nCPM)
- ETV3: (cell type enhanced, 157.3 nCPM)
- SSH3: (cell type enhanced, 74.9 nCPM)
- BAIAP2L1: (cell type enhanced, 786.5 nCPM)
- ANXA8: (cell type enhanced, 33.0 nCPM)
- SERPINB5: (cell type enhanced, 250.4 nCPM)
- SGPP2: (cell type enhanced, 600.7 nCPM)
- VGLL3: (cell type enhanced, 298.4 nCPM)
- RASGRP3 (RAS guanyl releasing protein 3): (cell type enhanced, 420.0 nCPM)
- LAD1 (ladinin 1): (cell type enhanced, 49.6 nCPM)
- LRRFIP1 (LRR binding FLII interacting protein 1): (cell type enhanced, 1339.1 nCPM)
- OAS1: (cell type enhanced, 380.9 nCPM)
- CD96: (cell type enhanced, 299.4 nCPM)
- RAB11FIP1: (cell type enhanced, 1558.3 nCPM)
- SQLE (squalene epoxidase): (cell type enhanced, 295.2 nCPM)
- S100A6: (cell type enhanced, 11837.5 nCPM)
- SOWAHC: (cell type enhanced, 313.1 nCPM)
- TOMM34: (cell type enhanced, 78.0 nCPM)
- ENTPD7: (cell type enhanced, 193.5 nCPM)
- ACSM6: (cell type enhanced, 98.2 nCPM)
- RHBDL2: (cell type enhanced, 124.9 nCPM)
- AMIGO2: (cell type enhanced, 73.6 nCPM)
- TRIB1: (cell type enhanced, 255.1 nCPM)
- PIGA: (cell type enhanced, 121.1 nCPM)
- THEM6: (cell type enhanced, 51.3 nCPM)
- EFNB1: (cell type enhanced, 67.1 nCPM)
- IKZF2: (cell type enhanced, 286.3 nCPM)
- IL1RAPL2: (cell type enhanced, 173.6 nCPM)
- TMEM238: (cell type enhanced, 133.8 nCPM)
- REL: (cell type enhanced, 569.2 nCPM)
- EIF4A3: (cell type enhanced, 406.2 nCPM)
- MROH2A: (cell type enhanced, 12.6 nCPM)
- ARL5B: (cell type enhanced, 357.7 nCPM)
- VSIG2: (cell type enhanced, 371.4 nCPM)
- ANKRD22: (cell type enhanced, 95.5 nCPM)
- GSTM1: (cell type enhanced, 13.0 nCPM)
- CGN: (cell type enhanced, 88.8 nCPM)
- HES4: (cell type enhanced, 483.2 nCPM)
- ALDH1A3: (cell type enhanced, 467.8 nCPM)
- GPR87: (cell type enhanced, 127.3 nCPM)
- AHR: (cell type enhanced, 93.9 nCPM)
- SLC46A2: (cell type enhanced, 15.6 nCPM)
- CYP4F11 (cytochrome P450 family 4 subfamily F member 11): (cell type enhanced, 63.5 nCPM)
- ABCC5: (cell type enhanced, 547.9 nCPM)
- TMPRSS4: (cell type enhanced, 535.1 nCPM)
- HS6ST2: (cell type enhanced, 146.8 nCPM)
- GPR157 (G protein-coupled receptor 157): (cell type enhanced, 120.2 nCPM)
- ADAM8: (cell type enhanced, 39.2 nCPM)
- SALL4: (cell type enhanced, 6.6 nCPM)
- ST14 (ST14 transmembrane serine protease matriptase): (cell type enhanced, 451.4 nCPM)
- CROT: (cell type enhanced, 163.6 nCPM)
- DAPP1: (cell type enhanced, 714.3 nCPM)
- RASEF: (cell type enhanced, 456.9 nCPM)
- MARCKS: (cell type enhanced, 964.5 nCPM)
- CRYBG1: (cell type enhanced, 722.1 nCPM)
- B3GNT5: (cell type enhanced, 382.4 nCPM)
- LCE1E: (cell type enhanced, 1.7 nCPM)
- MT-ATP8 (mitochondrially encoded ATP synthase 8): (cell type enhanced, 311.1 nCPM)
- IRAK2: (cell type enhanced, 464.2 nCPM)
- ASTL: (cell type enhanced, 25.4 nCPM)
- SDC1: (cell type enhanced, 638.0 nCPM)
- RNF19A: (cell type enhanced, 897.2 nCPM)
- FRMD8: (cell type enhanced, 125.9 nCPM)
- SLC5A7: (cell type enhanced, 20.5 nCPM)
- UPK3B: (group enriched, 8.2 nCPM)
- ATP8B1: (cell type enhanced, 1235.8 nCPM)
- APOL4: (cell type enhanced, 16.7 nCPM)
- PPP1R37 (protein phosphatase 1 regulatory subunit 37): (cell type enhanced, 2.2 nCPM)
- EPHA2: (cell type enhanced, 391.6 nCPM)
- SOWAHB: (cell type enhanced, 49.1 nCPM)
- NT5DC4: (cell type enhanced, 3.4 nCPM)
- ANKLE2: (cell type enhanced, 216.7 nCPM)
- PHLDB3: (cell type enhanced, 99.5 nCPM)
- SLC14A1: (cell type enhanced, 313.3 nCPM)
- SPIRE2: (cell type enhanced, 131.9 nCPM)
- TNFRSF10B (TNF receptor superfamily member 10b): (cell type enhanced, 395.3 nCPM)
- UPK1B: (cell type enhanced, 493.4 nCPM)
- SEMA4B: (cell type enhanced, 418.6 nCPM)
- ENSG00000250644: (cell type enhanced, 1.2 nCPM)
- LAMB3: (cell type enhanced, 611.5 nCPM)
- HCAR3: (cell type enhanced, 147.7 nCPM)
- ABLIM3: (cell type enhanced, 144.2 nCPM)
- MNT: (cell type enhanced, 119.0 nCPM)
- KRT19 (keratin 19): (cell type enhanced, 5849.1 nCPM)
- HAS3: (cell type enhanced, 114.3 nCPM)
- CYP1B1: (cell type enhanced, 157.4 nCPM)
- ANKRD18B: (cell type enhanced, 24.3 nCPM)
- TRAF4: (cell type enhanced, 225.7 nCPM)
- STYK1: (cell type enhanced, 101.7 nCPM)
- HRH1: (cell type enhanced, 269.4 nCPM)
- APOL1: (cell type enhanced, 211.1 nCPM)
- USP31: (cell type enhanced, 179.2 nCPM)
- OAS3: (cell type enhanced, 56.4 nCPM)
- STBD1: (cell type enhanced, 5.0 nCPM)
- AIM2: (cell type enhanced, 76.9 nCPM)
- SLC2A1: (cell type enhanced, 457.0 nCPM)
- RHPN2: (cell type enhanced, 249.9 nCPM)
- HOXA13: (cell type enhanced, 8.5 nCPM)
- DUSP4: (cell type enhanced, 273.0 nCPM)
- DUSP2: (cell type enhanced, 286.0 nCPM)
- FABP4: (cell type enhanced, 1743.6 nCPM)
- UGT1A8: (group enriched, 19.1 nCPM)
- GATA3: (cell type enhanced, 464.6 nCPM)
- WNT7B: (cell type enhanced, 65.9 nCPM)
- BMAL2: (cell type enhanced, 396.1 nCPM)
- PRAC2: (cell type enhanced, 9.9 nCPM)
- CXADR: (cell type enhanced, 715.9 nCPM)
- HIVEP2: (cell type enhanced, 842.8 nCPM)
- DUSP5: (cell type enhanced, 550.3 nCPM)
- NEDD4L (NEDD4 like E3 ubiquitin protein ligase): (cell type enhanced, 2503.6 nCPM)
- GADD45A: (cell type enhanced, 877.7 nCPM)
- FLNB: (cell type enhanced, 613.5 nCPM)
- NPAS2: (cell type enhanced, 665.4 nCPM)
- SLC9A2: (cell type enhanced, 111.2 nCPM)
- POU3F1: (cell type enhanced, 22.5 nCPM)
- CYP4B1: (cell type enhanced, 138.6 nCPM)
- DGKH: (cell type enhanced, 1355.4 nCPM)
- IDI1: (cell type enhanced, 580.9 nCPM)
- DENND2C: (cell type enhanced, 1086.6 nCPM)
- RASA2: (cell type enhanced, 643.5 nCPM)
- MAST4: (cell type enhanced, 2794.9 nCPM)
- ELF4: (cell type enhanced, 112.8 nCPM)
- SH2D3A: (cell type enhanced, 114.0 nCPM)
- BMP2: (cell type enhanced, 171.0 nCPM)
- DCLRE1C: (cell type enhanced, 154.1 nCPM)
- GAN: (cell type enhanced, 627.0 nCPM)
- FOXQ1: (cell type enhanced, 273.8 nCPM)
- KRTAP5-9: (cell type enhanced, 1.5 nCPM)
- ADGRF1: (cell type enhanced, 856.5 nCPM)
- TUFT1: (cell type enhanced, 104.1 nCPM)
- ALKAL1 (ALK and LTK ligand 1): (cell type enhanced, 13.3 nCPM)
- GRHL3: (cell type enhanced, 304.3 nCPM)
- TICAM1: (cell type enhanced, 141.8 nCPM)
- ANXA10: (cell type enhanced, 252.5 nCPM)
- SLC52A3: (cell type enhanced, 35.0 nCPM)
- KRT86: (cell type enhanced, 52.8 nCPM)
- HDX (highly divergent homeobox): (cell type enhanced, 124.9 nCPM)
- CDC42EP5: (cell type enhanced, 10.1 nCPM)
- CYP24A1 (cytochrome P450 family 24 subfamily A member 1): (cell type enhanced, 35.1 nCPM)
- PPP4R1: (cell type enhanced, 351.2 nCPM)
- PTGR1: (cell type enhanced, 1114.5 nCPM)
- PIK3C2B: (cell type enhanced, 87.0 nCPM)
- ASS1: (cell type enhanced, 407.9 nCPM)
- TSPAN15: (cell type enhanced, 230.1 nCPM)
- SPTSSB: (cell type enhanced, 305.0 nCPM)
- INPP4B: (cell type enhanced, 816.5 nCPM)
- ENSG00000251537: (cell type enhanced, 18.4 nCPM)
- ADGRG6: (cell type enhanced, 193.3 nCPM)
- IGFBP2: (cell type enhanced, 560.7 nCPM)
- ENSG00000289700: (cell type enhanced, 41.2 nCPM)
- AP5B1: (cell type enhanced, 50.0 nCPM)
- IFNGR2: (cell type enhanced, 81.2 nCPM)
- UPK3A: (cell type enriched, 383.7 nCPM)
- MID1: (cell type enhanced, 599.7 nCPM)
- SLC16A5: (cell type enhanced, 86.7 nCPM)
- ITGA3: (cell type enhanced, 243.2 nCPM)
- ZC3H12C: (cell type enhanced, 241.7 nCPM)
- PTPRM: (cell type enhanced, 1106.6 nCPM)
- TMEM97: (cell type enhanced, 230.8 nCPM)
- PLEKHN1 (pleckstrin homology domain containing N1): (cell type enhanced, 63.0 nCPM)
- ZNF486: (cell type enhanced, 43.3 nCPM)
- CDKL5: (cell type enhanced, 329.5 nCPM)
- CLDN1: (cell type enhanced, 810.5 nCPM)
- LYPD6B: (cell type enhanced, 326.1 nCPM)
- SNCG: (cell type enhanced, 2088.7 nCPM)
- FABP5: (cell type enhanced, 1527.8 nCPM)
- F2RL1: (cell type enhanced, 134.6 nCPM)
- CYB5A: (cell type enhanced, 1103.3 nCPM)
- FRMD6: (cell type enhanced, 430.5 nCPM)
- EGLN3: (cell type enhanced, 272.4 nCPM)
- HSD17B2: (cell type enhanced, 214.3 nCPM)
- PIR: (cell type enhanced, 183.5 nCPM)
- B4GALT4: (cell type enhanced, 137.9 nCPM)
- C1orf116: (cell type enhanced, 220.3 nCPM)
- KRT7: (cell type enhanced, 1483.0 nCPM)
- RAB38: (cell type enhanced, 90.2 nCPM)
- SLC19A2: (cell type enhanced, 274.4 nCPM)
- ALAS1: (cell type enhanced, 168.3 nCPM)
- RBM47: (cell type enhanced, 1824.4 nCPM)
- PRR15: (cell type enhanced, 75.4 nCPM)
- HMGCS1: (cell type enhanced, 659.1 nCPM)
- NECTIN1 (nectin cell adhesion molecule 1): (cell type enhanced, 213.8 nCPM)
- GAREM1: (cell type enhanced, 1482.6 nCPM)
- CAB39: (cell type enhanced, 540.0 nCPM)
- PLEKHG6: (cell type enhanced, 77.4 nCPM)
- SEMA3C: (cell type enhanced, 931.3 nCPM)
- NR1H4: (cell type enhanced, 87.0 nCPM)
- LMO7: (cell type enhanced, 769.6 nCPM)
- CYP4F8: (cell type enhanced, 6.1 nCPM)
- MMP13: (cell type enhanced, 1.4 nCPM)
- TLNRD1: (cell type enhanced, 86.9 nCPM)
- ATP9A: (cell type enhanced, 286.1 nCPM)
- IL36R: (cell type enhanced, 42.3 nCPM)
- KRT17: (cell type enhanced, 1726.6 nCPM)
- PPP1R13L: (cell type enhanced, 159.8 nCPM)
- BBLN: (cell type enhanced, 658.9 nCPM)
- PPP1R15B (protein phosphatase 1 regulatory subunit 15B): (cell type enhanced, 217.9 nCPM)
- UGT1A6: (cell type enhanced, 2.5 nCPM)
- ENSG00000283321: (cell type enhanced, 25.7 nCPM)
- CARD11: (cell type enhanced, 341.7 nCPM)
- EPPK1: (cell type enhanced, 48.1 nCPM)
- RAB10: (cell type enhanced, 1471.5 nCPM)
- TLCD1: (cell type enhanced, 76.9 nCPM)
- FAM110C: (cell type enhanced, 131.5 nCPM)
- PTER (phosphotriesterase related): (cell type enhanced, 136.4 nCPM)
- PRSS22: (cell type enhanced, 40.9 nCPM)
- SERTAD2: (cell type enhanced, 285.5 nCPM)
- LRATD1: (cell type enhanced, 220.0 nCPM)
- PLBD1: (cell type enhanced, 172.7 nCPM)
- MAFF (MAF bZIP transcription factor F): (cell type enhanced, 527.8 nCPM)
- CTSH: (cell type enhanced, 430.2 nCPM)
- CLDN4: (cell type enhanced, 3469.6 nCPM)
- TGFA: (cell type enhanced, 180.9 nCPM)
- SRC: (cell type enhanced, 121.7 nCPM)
- ZNF888: (cell type enhanced, 38.2 nCPM)
- NT5C2: (cell type enhanced, 1050.0 nCPM)
- SPATS2L: (cell type enhanced, 906.8 nCPM)
- SNX31: (cell type enhanced, 164.7 nCPM)
- S100A5: (cell type enhanced, 5.8 nCPM)
- ATP1A4: (cell type enhanced, 57.5 nCPM)
- GPX2: (cell type enhanced, 1058.2 nCPM)
- NMB: (cell type enhanced, 57.8 nCPM)
- DSG2: (cell type enhanced, 345.5 nCPM)
- IL23A: (cell type enhanced, 22.9 nCPM)
- CBLC: (cell type enhanced, 140.4 nCPM)
- COL4A6: (cell type enhanced, 98.1 nCPM)
- NECTIN4: (cell type enhanced, 241.4 nCPM)
- SEMA5A: (cell type enhanced, 591.2 nCPM)
- CDKN2B: (cell type enhanced, 185.0 nCPM)
- PROSER2: (cell type enhanced, 89.5 nCPM)
- UPK2: (cell type enriched, 138.8 nCPM)
- GDF15: (cell type enhanced, 2097.1 nCPM)
- EEIG2: (cell type enhanced, 147.0 nCPM)
- GPR15LG: (cell type enhanced, 275.8 nCPM)
- SERINC2: (cell type enhanced, 339.0 nCPM)
- ZNF430: (cell type enhanced, 172.5 nCPM)
- S100P: (cell type enhanced, 6283.0 nCPM)
- FCRLB: (cell type enhanced, 8.2 nCPM)
- NTAN1: (cell type enhanced, 36.6 nCPM)
- INAVA: (cell type enhanced, 69.9 nCPM)
- PTP4A2 (protein tyrosine phosphatase 4A2): (cell type enhanced, 326.6 nCPM)
- SDCBP2: (cell type enhanced, 214.7 nCPM)
- TMC7 (transmembrane channel like 7): (cell type enhanced, 236.7 nCPM)
- ADIRF: (cell type enhanced, 3177.2 nCPM)
- MYO1E: (cell type enhanced, 1224.4 nCPM)
- MPZL2: (cell type enhanced, 245.0 nCPM)
- TMC1: (cell type enhanced, 318.1 nCPM)
- AREG: (cell type enhanced, 1489.4 nCPM)
- TNFSF15: (cell type enhanced, 27.6 nCPM)
- RAPGEFL1: (cell type enhanced, 104.2 nCPM)
- SYT8: (cell type enhanced, 71.4 nCPM)
- SRPK1 (SRSF protein kinase 1): (cell type enhanced, 497.5 nCPM)
- PLCD3: (cell type enhanced, 151.0 nCPM)
- RAI14: (cell type enhanced, 329.0 nCPM)
- CREG2: (cell type enhanced, 12.0 nCPM)
- SHROOM1: (cell type enhanced, 144.2 nCPM)
- ZNF440: (cell type enhanced, 155.9 nCPM)
- BCAS1: (cell type enhanced, 324.9 nCPM)
- USP6NL: (cell type enhanced, 366.5 nCPM)
- SHH: (cell type enhanced, 59.1 nCPM)
- EDARADD: (cell type enhanced, 112.3 nCPM)
- DUOXA1: (cell type enhanced, 69.6 nCPM)
- IL1A: (cell type enhanced, 356.5 nCPM)
- MB21D2: (cell type enhanced, 234.5 nCPM)
- NPC1: (cell type enhanced, 486.0 nCPM)
- SERINC5: (cell type enhanced, 1070.6 nCPM)
- CYP4F22: (cell type enhanced, 37.6 nCPM)
- PDE10A: (cell type enhanced, 1613.2 nCPM)
- RNF39: (cell type enhanced, 3.3 nCPM)
- ANKRD50 (ankyrin repeat domain 50): (cell type enhanced, 82.1 nCPM)
- ANGPTL4: (cell type enhanced, 194.2 nCPM)
- EFHD2 (EF-hand domain family member D2): (cell type enhanced, 276.9 nCPM)
- TMEM51: (cell type enhanced, 372.1 nCPM)
- ACSL5: (cell type enhanced, 449.6 nCPM)
- RALBP1: (cell type enhanced, 385.4 nCPM)
- HK2: (cell type enhanced, 171.1 nCPM)
- TSC22D2: (cell type enhanced, 653.7 nCPM)
- CLMB (calcimembrin): (cell type enhanced, 99.8 nCPM)
- ZNF217: (cell type enhanced, 200.2 nCPM)
- LDAF1: (cell type enhanced, 37.4 nCPM)
- FHIP1A: (cell type enhanced, 932.9 nCPM)
- PHLDA3 (pleckstrin homology like domain family A member 3): (cell type enhanced, 154.0 nCPM)
- NTN4: (cell type enhanced, 389.1 nCPM)
- PADI3: (group enriched, 9.9 nCPM)
- EZR: (cell type enhanced, 2184.8 nCPM)
- ADORA2B: (cell type enhanced, 33.5 nCPM)
- PLCD1 (phospholipase C delta 1): (cell type enhanced, 53.2 nCPM)
- KYNU (kynureninase): (cell type enhanced, 346.0 nCPM)
- B3GNT3 (UDP-GlcNAc:betaGal beta-1,3-N-acetylglucosaminyltransferase 3): (cell type enhanced, 70.6 nCPM)
- TRIM31: (cell type enhanced, 65.0 nCPM)
- TMEM45B: (cell type enhanced, 304.0 nCPM)
- RASSF5: (cell type enhanced, 176.7 nCPM)
- WNT5A: (cell type enhanced, 54.7 nCPM)
- IDH1: (cell type enhanced, 284.5 nCPM)
- OCLN: (cell type enhanced, 49.1 nCPM)
- ITGA2 (integrin subunit alpha 2): (cell type enhanced, 904.2 nCPM)
- GNL3: (cell type enhanced, 281.8 nCPM)
- POF1B: (cell type enhanced, 218.2 nCPM)
- GCLC: (cell type enhanced, 1133.8 nCPM)
- MARK1: (cell type enhanced, 337.8 nCPM)
- UGCG: (cell type enhanced, 634.6 nCPM)
- PHLDA2: (cell type enhanced, 566.1 nCPM)
- DMBX1: (cell type enhanced, 2.0 nCPM)
- SLITRK6: (cell type enhanced, 32.7 nCPM)
- NIPAL4: (cell type enhanced, 29.8 nCPM)
- CASP10: (cell type enhanced, 63.4 nCPM)
- OSR1: (cell type enhanced, 13.0 nCPM)
- SKIL (SKI like proto-oncogene): (cell type enhanced, 463.8 nCPM)
- EML4: (cell type enhanced, 685.3 nCPM)
- HBEGF: (cell type enhanced, 294.7 nCPM)
- CDKN1A: (cell type enhanced, 765.4 nCPM)
- ENTPD3 (ectonucleoside triphosphate diphosphohydrolase 3): (cell type enhanced, 132.8 nCPM)
- TIAM1: (cell type enhanced, 693.9 nCPM)
- HS3ST5: (cell type enhanced, 260.7 nCPM)
- WEE1: (cell type enhanced, 299.7 nCPM)
- GPRC5D: (cell type enhanced, 10.4 nCPM)
- DNMBP: (cell type enhanced, 493.9 nCPM)
- VIPR1: (cell type enhanced, 59.2 nCPM)
- DUOXA2: (cell type enhanced, 57.2 nCPM)
- SACK1B: (cell type enhanced, 253.4 nCPM)
- FAM3B: (cell type enhanced, 375.1 nCPM)
- ITGB6: (cell type enhanced, 272.6 nCPM)
- TBX6: (cell type enhanced, 8.4 nCPM)
- E2F7 (E2F transcription factor 7): (cell type enhanced, 58.3 nCPM)
- PEX13: (cell type enhanced, 186.3 nCPM)
- GOT2: (cell type enhanced, 148.2 nCPM)
- TMPRSS2: (cell type enhanced, 452.0 nCPM)
- MYCL: (cell type enhanced, 85.7 nCPM)
- RHOV: (cell type enhanced, 158.4 nCPM)
- ARL14: (cell type enhanced, 273.6 nCPM)
- MALL: (cell type enhanced, 50.3 nCPM)
- OR10H1: (cell type enriched, 28.9 nCPM)
- GCOM1 (GCOM1, MYZAP-POLR2M combined locus): (cell type enhanced, 8.6 nCPM)
- CYP1A1 (cytochrome P450 family 1 subfamily A member 1): (cell type enhanced, 41.7 nCPM)
- CPA6 (carboxypeptidase A6): (cell type enhanced, 143.2 nCPM)
- SPOCD1: (group enriched, 157.8 nCPM)
- TNFAIP2: (cell type enhanced, 217.7 nCPM)
- SMAD3: (cell type enhanced, 1009.9 nCPM)
- FOSL1: (cell type enhanced, 461.7 nCPM)
- ZNF750: (cell type enhanced, 171.5 nCPM)
- B4GALT5: (cell type enhanced, 733.9 nCPM)
- MYH14 (myosin heavy chain 14): (cell type enhanced, 435.7 nCPM)
- BATF: (cell type enhanced, 151.1 nCPM)
- SYTL2: (cell type enhanced, 556.9 nCPM)
- MID2: (cell type enhanced, 108.2 nCPM)
- C3orf52: (cell type enhanced, 416.3 nCPM)
- AKR1C2: (cell type enhanced, 919.4 nCPM)
- ERP27: (cell type enhanced, 46.1 nCPM)
- GGT6: (cell type enhanced, 80.2 nCPM)
- MYO5B: (cell type enhanced, 454.4 nCPM)
- PLAT: (cell type enhanced, 150.5 nCPM)
- ID1: (cell type enhanced, 866.2 nCPM)
- CRTAC1: (cell type enhanced, 205.1 nCPM)
- PLA2G2F: (cell type enriched, 38.7 nCPM)
- SRPX2: (cell type enhanced, 252.3 nCPM)
- PLA2G4A: (cell type enhanced, 228.8 nCPM)
- MGST1: (cell type enhanced, 1075.1 nCPM)
- PLS3: (cell type enhanced, 349.1 nCPM)
- OXSR1: (cell type enhanced, 521.7 nCPM)
- ZSCAN4: (cell type enhanced, 1.0 nCPM)
- AKR1C1: (cell type enhanced, 343.8 nCPM)
- BMP3: (cell type enhanced, 40.7 nCPM)
- RND3: (cell type enhanced, 599.3 nCPM)
- TCIM: (cell type enhanced, 350.6 nCPM)
- ADAM9: (cell type enhanced, 252.0 nCPM)
- FBP1: (cell type enhanced, 472.4 nCPM)
- TESC: (cell type enhanced, 390.2 nCPM)
- BCL10: (cell type enhanced, 223.9 nCPM)
- AQP3: (cell type enhanced, 1101.8 nCPM)
- TPCN1: (cell type enhanced, 304.8 nCPM)
- WASL: (cell type enhanced, 386.9 nCPM)
- HPGD: (cell type enhanced, 1575.5 nCPM)
- SH3RF1: (cell type enhanced, 623.1 nCPM)
- ABTB2: (cell type enhanced, 432.4 nCPM)
- FAM107B: (cell type enhanced, 1282.3 nCPM)
- FOXA1: (cell type enhanced, 147.0 nCPM)
- MDM2: (cell type enhanced, 760.6 nCPM)
- ZNF626: (cell type enhanced, 6.7 nCPM)
- MSMO1: (cell type enhanced, 413.2 nCPM)
- KRTAP5-10: (cell type enhanced, 4.1 nCPM)
- PARD6B: (cell type enhanced, 311.1 nCPM)
- PTGS2: (cell type enhanced, 450.9 nCPM)
- JUP: (cell type enhanced, 525.0 nCPM)
- GOLT1A: (cell type enhanced, 64.8 nCPM)
- C6orf141 (chromosome 6 open reading frame 141): (cell type enhanced, 34.3 nCPM)
- GPRC5A: (cell type enhanced, 2164.8 nCPM)
- SCUBE2: (cell type enhanced, 174.6 nCPM)
- ANXA11: (cell type enhanced, 812.2 nCPM)
- MMRN2: (cell type enhanced, 31.3 nCPM)
- GRHL1: (cell type enhanced, 238.7 nCPM)
- ACER2: (cell type enhanced, 1313.9 nCPM)
- TMPRSS7: (cell type enhanced, 5.9 nCPM)
- RAP2B: (cell type enhanced, 397.9 nCPM)
- PROM2: (cell type enhanced, 77.4 nCPM)
- KLF5: (cell type enhanced, 1022.2 nCPM)
- PRRG4: (cell type enhanced, 244.7 nCPM)
- JPH1: (cell type enhanced, 88.8 nCPM)
- TNFRSF21: (cell type enhanced, 982.2 nCPM)
- RAB15: (cell type enhanced, 47.3 nCPM)
- ACOX1: (cell type enhanced, 245.8 nCPM)
